# PMC3371315-NIHMS350140-supplement-8.xls-MCF7-T47D-SK-453 Down MCF7-T47D-Supplementary Table 1 ER-positive FOXA1 Signature Genes Decreased Only In MCF7 And T47D Cells With Knockdown Of FOXA1

Organism: Homo sapiens
Source: Enrichr library Rummagene signatures
Set type: gene sets mined from supplementary tables of open-access papers
Resource: https://rummagene.com/

Labelled down (752):
ZNF880, UHRF1, COQ3, TTC33, HS6ST1, FANCM, CHAC2, RUMY1, DPYSL2, ITGB3BP, ACTR1A, COMMD4, FANCA, TEDC2, POC1A, CLASP2, SOX4, OIP5, KATNAL1, BIRC5, RANBP1, MKKS, MYLK2, CCDC117, USP6NL,
ASCL2, KIF18A, BUB1B, KRABD3, PLEKHG4, SLC30A6, POLD1, CCNB2, NUP88, UBE2S, SKA2, HCFC1R1, SUMO1, CGGBP1, SLC47A2, DONSON, ALKBH2, PRR29, XRCC2, KLK10, OR8G2P, CENPI, CENPF, IGFBP4, DDX12P,
WDR4, MELK, ZNF107, FKBP7, ZNF438, CCDC74A, NEIL1, ZBED5, RACGAP1, KRABD5, FMN1, DHFR2, H2BC11, H4C14, SSU72, CPAP, BORCS5, TUBB6, AIDA, DMKN, KNDC1, H1-3, ACOX2, MRPL43, GGH,
CBFA2T3, NOD2, CACNA1H, GEN1, CSNK1E, TMEM270, FBXO5, TMEM38B, ARHGEF7, DENR, ARL6IP1, CNIH4, AGR3, MRPL52, MRM1, TFAM, RBBP9, AKNA, HIP1, PTTG1, FAM204A, TMLHE, UBR7, CLCF1, POLR3K,
IMMT, MPST, ZNF367, HMGB2, IPO11, SORD, TIPIN, TBX1, H4C2, CIP2A, PLEKHG2, PIM1, INPP4B, JAK3, ZNF91, PHLDA1, FIGNL1, MACF1, MTERF1, NOSTRIN, IL17RB, TRIM59, DEPDC1, CFAP36, RUMY2,
TIMCC, CRCP, H4C8, VRK1, GCFC2, MRPS10, ASGR1, SSTR2, KPNA2, BCORL1, POLQ, CNOT6, OLFML3, GREB1, TMEM126A, HASPIN, OLFM1, CCNB1, DBF4, NSMCE4A, CXCL12, HMMR, SHCBP1, PTEN, RBL1,
SIPA1L3, TONSL, TDP1, PDZK1, ASF1A, PRR15L, DUT, SKA1, PRR3, STAU2, CEP152, EPN2, RIPPLY3, RAD54B, STMN1, PFDN1, AMD1, SIAH2, XRCC4, WDHD1, NT5C2, PRKD3, HNRNPA1L2, COX20, LRRN2,
LSM5, GINS2, DNAAF3, B9D1, CIB2, UGGT1, CGNL1, SEMA3B, YEATS4, ZNF729, ARHGEF18, MAPK1IP1L, EMG1, PTGER4, NEK3, CKS2, CEP85, SIGLEC15, ARHGAP33, KIF15, TPM1, BLM, CDCA5, COL1A1, EMID1,
SPDL1, PIAS4, H4C12, INPP5F, BOLA2B, OGG1, ZNF592, HAT1, TMEM109, CENPP, DTWD2, SACK1D, DOK7, PROSER2, TCF19, SLC25A40, TMEM64, AGAP2, CSTA, SLC25A18, TNFRSF25, CDC25C, USP51, CHN1, RTTN,
TUBB3, ERMAP, RHOF, ZNF208, H4C9, SGK3, ABCB4, PPP2R3B, ERCC6, C2CD3, BORA, PHB2, CDCA4, TEDC1, RESF1, GEMIN6, VPS29, CALML4, EXPH5, H4C1, MSH2, ALG13, TMA7, ZNF462, RLN1,
YWHAQ, B4GALNT1, MTHFS, REEP2, RDM1, NAIF1, GLA, TNNI2, PHLDB1, PPRC1, H2AZ1, POC1B, THBS1, MNS1, TXNDC15, CRKL, TCOF1, RAB30, COL5A2, SYT13, FAAP24, C8orf44-SGK3, NEURL1B, DDB2, TAF15,
PLK4, HUS1B, MCM8, MCF2L, CCNE2, HNRNPA1L3, VEGFA, MSL2, TCFL5, MCFD2, GPX8, PRDM10, FAM149B1, TMEM18, VPS50, GDF1, SLITRK4, ARL11, GARNL3, SASS6, NHSL1, MTHFD2, TOPBP1, DTYMK, CCDC170,
DSP, NECTIN3, PRELID3A, MBD5, BRCA2, PSIP1, HDAC8, CEP170B, NXT1, USP35, GNPNAT1, SLC47A1, POLA1, CACYBP, KNTC1, ADCY9, BRIX1, PCDHB13, CIBAR1, ASPM, MFNG, HROB, PEX13, PRIM2, OR8G3,
WDR62, CGREF1, H4C15, SPATA13, HAUS4, H2AJ, HINT1, STARD10, KCNF1, RNASEH2A, DNMT3B, CBR3, MEGF6, RECQL4, RABGGTB, RAD18, ATAD2, CDH1, CKLF, PARPBP, CDC42EP1, IFI27, SLC52A3, H4C16, CCDC25,
SLC22A4, TMEM121, NDC80, SUSD3, CDC7, TMPO, NAGS, ECT2, TMEM25, HNRNPA1, SYCP2, TMEM68, RBM24, CFAP418, SLC45A3, ZNF518A, COPS9, HACD3, OLFML2A, ANLN, MTFR2, CARD10, RILP, IFI27L2, LAPTM4A,
TFF1, METTL5, FBL, PDZK1P1, SLC27A5, ARIH2, MLLT10, NUP62, ING5, RBMX, CARD9, MMP25, RPL39L, CTPS2, OBSCN, HSD17B11, MRPL23, TMEM97, DTWD1, RBP7, TICRR, CWF19L1, TIMM8A, CENPM, CCDC74B,
WDR90, ADGRV1, TUBGCP4, BRCA1, H4C11, TPBG, MZT1, SEC31A, LSM1, TBC1D2B, PRPH, TPRKB, ZBTB45, C1QTNF2, KCNK4, TFF3, FA2H, DPH3P1, BOLA2, CEP128, PCGF6, MRPS22, FANCB, LRRCC1, METTL6,
CENPW, PRC1, ZNF395, MED1, VAMP2, AMZ1, MIS18BP1, OARD1, HAUS6, SPEG, YBX2, PTTG2, USP1, IL23A, POLD3, ZNF99, CAMK1, HOXA10, RBBP7, MORC4, ASAH1, GRB14, CUEDC2, ZBTB2, PTGR3,
RRM2, TBC1D31, GPC6, SLF1, GPR68, STARD13, RAD51AP1, TOPORS, SIMC1, FANCL, ANP32E, ARID2, PRR11, CPPED1, ART5, NR2C2AP, CALCR, STK24, SMPD4, PAQR4, RFC4, KCTD6, FOXRED2, DDX11, UBA5,
ATG10, SPAG5, MARCKS, DPH3, KCTD3, ORMDL1, RUMY4, DHFR, MYBL1, ASPH, FAM24A, ESPL1, COQ7, FANCG, DLGAP5, CKS1B, GSTO1, CASP8AP2, FKBP3, CYP20A1, PBX4, DOK1, PTBP2, INPP5E, MRPL33,
MRPS18C, RIMKLB, E2F2, MMGT1, CENPE, CDK5RAP2, RAD51C, TPX2, RILPL1, FANCD2, MBD3, ACBD3, SGO1, SRGAP2, MRPL16, CDCA3, BEND3, CCDC138, POLE2, PDLIM3, IFI27L1, ACTL6A, HMGN2, TUSC1, H4C4,
RPS20, MDK, TNS4, TSPAN9, LRP1, PEMT, INIP, ARHGAP11A, RTKN2, RPAP1, MAP3K6, SMIM11, ATXN7L1, SETD6, LMNB2, DEPDC1B, TYW3, MYLK, TROAP, CENPL, EEF1B2, CORT, PCNT, DOCK11, TCIRG1,
EXOC6, TEX30, CDCA8, HOPX, ODC1, PPP1R1C, RUMY3, MTCP1, ESCO2, PRG2, DDIAS, TYRO3, EXOSC2, TSKU, SGO2, AURKA, PPARA, DYNC2I2, FADS2, ADCY3, SPINK4, CKAP2, PDZD8, FAM222B, H2AC8,
IL27RA, HADH, RAD21, RFC3, WASHC3, G2E3, AFG1L, SNX5, MICU2, TXNIP, LRR1, ABR, ZSWIM1, KIF18B, FAM221A, TMEM107, RMI1, SDR16C5, INF2, KIF11, FZD4, CMC2, CENPA, FAM24B, PPP6R1,
RPS21, MED30, UCHL1, BICD1, CPSF6, CENPU, TTC39C, RGS12, EMP2, HNRNPH3, TGM2, EFNA4, CELSR2, GAS2L3, NUP37, RASGRP1, TMEM223, SLC16A3, ITPK1, PSMA4, PDGFRL, HEY2, KIF20B, RAB3IP, BRI3BP,
GINS4, SYK, NASP, SMCO3, MANEA, MIS12, H4C3, PPT2, MREG, MRPL47, SLITRK6, R3HDM1, BCL2L12, HPS6, MCMBP, OGFRL1, CENPQ, SLC25A24, DCK, PCDHB8, IMMP1L, SPON2, MDC1, EGR3, H2AC4,
HNRNPA3, SLC10A3, H2AC12, ARL3, RFC5, PMAIP1, MMS22L, TBC1D16, NOP56, MMP9, NDC1, ZSCAN2, MAPKAPK5, PDSS1, NKAIN1, KIF24, TIMELESS, TPGS2, EXOC5, ARHGAP19, MOCS1, PPP3R1, MTHFD1L, UBE2T, SLC4A10,
RDH14, TSLIG1, ESR1, STAG3, TPTEP2-CSNK1E, MSMB, HNMT, SPINT1, SIKE1, NETO2, CDCA2, H4C13, SPIN1, KNL1, CHST8, ZMYM5, CRLF3, CENPK, RSRC1, SORBS3, SLC36A4, DDX11L8, FASTKD5, DHX33, DNALI1,
SLC1A1, DGCR8, HOXC12, TK2, NUDT1, CHTF18, CIB1, CHST7, LPAR6, PLK1, MDFI, RSPH9, DHRS11, MAGI3, RLN2, FAM20C, H4C6, HIPK1, ABL1, DIAPH1, NAP1L1, NEIL3, IFT81, LOXL3, MKX,
HP1BP3, H4C5, KIAA1549, SAAL1, LZIC, UCK2, PALM, NLRX1, SKAP1, SLC39A4, PIF1, EME1, CCDC88C, CIT, KIF2C, PGR, KGD4, APOC1, H2AZ2, FANCI, TTF2, NSD2, PTTG3P, ING2, EZH2,
MPPED2, TMA7B

Study: PMC3371315
